Organism: Homo sapiens
Source: Harmonizome dataset COSMIC Cell Line Gene Mutation Profiles
Set type: cell line
Association: gene-cell line associations by mutation of gene in cell line
Measurement: gene mutation by data aggregation

Genes (267):
NUDCD1, PLA2G4D, HMCN1, RALGAPB, DAXX, SERPINA7, FAT4, CNTN5, SLIT2, DBF4B, TEKT1, PLRG1, MOXD1, RB1, NPY5R, CDK11A, ABCG2, SLIT3, SH3TC2, INTS9, AHNAK2, SHANK1, PSG2, HPD, TANGO6,
WNK4, SYNE1, MUC4, STAB1, MTG1, RBMX, NUDT13, ATP13A1, ZNF48, SORCS1, AFDN, UQCRC2, TNIP3, ZNF142, TREM1, ZNF155, PRF1, DDX1, HSPH1, NDNF, UBR4, ACVR1, HTR4, ALPK2, RBM14,
SDR16C5, VWA3B, SPAG6, LAMC1, ATP5F1EP2, BBX, EEF1G, PRPH, PARP16, RNF152, MPST, NGLY1, MIOS, TMEM44, MUC6, SLC38A8, PTH1R, RGS12, MLH1, LLGL2, DNAH8, SERTAD4, EZH2, ADH7, ATP6V1E1,
ADAMTS20, PMS1, CNTNAP5, CALCOCO2, CDH13, NPC1, ZFHX3, VGLL1, KIF16B, HIPK2, BSN, RTP1, MYO9A, PHACTR4, SPNS2, OR51I2, PCNX3, CCDC112, ERCC8, DHX57, CAST, MTMR6, SI, LAMA5, WDR72,
CHRNA3, UNC13C, F13A1, NPR2, LRP5, MRPS11, DYRK3, PNPLA8, ACOX3, ZNF148, JAGN1, CCDC85A, CEP250, SMC1B, NEK4, MBD5, PLCG1, KCNH6, NRAS, NEXN, AGL, FRMD4B, MEGF10, SFRP4, PTHLH,
FRY, BRIP1, HM13, GRIK1, TMA7, ZSWIM3, TTN, CHIC1, ZNF257, DAAM1, PNPLA2, PSG1, FOXN4, FLCN, SPAG16, ERBB2, SIRPB2, SNAPC2, RALYL, ASB2, NCOA3, TRPV3, NEB, FBXO31, ESRP2,
PBRM1, CHD5, PITRM1, NOL12, PSD, TLN2, GPR179, MAP3K20, TEP1, ARHGAP21, LIN9, OR4A13P, SLC24A1, CRYGA, DRD2, COL18A1, AFG3L2, SULT1E1, ADGRB3, ANKRD17, PTCH1, DHRS13, GLIS1, UBR5, ZNF160,
METTL21C, ALG13, PAXIP1, TAF7, SPDYA, GMPR, MACF1, CCDC154, KCNU1, MYH13, CFAP91, TM9SF3, F12, WDPCP, TPBG, PDCL, OR2M7, PVR, CSMD2, EFCAB3, SLC8B1, ALPI, PKD1L2, SLC9C1, CSMD1,
ASCL3, OSMR, TP53, CHRNA7, TRIM36, PDCL3, ALX1, SEMA6C, VARS1, LEKR1, SYT10, ATM, CCDC38, SCN3A, GTF3A, FASTKD1, TAF1C, PLEKHG7, ESPL1, PNMA8A, DYNC2H1, TFDP3, EMILIN3, GAL3ST3, H1-1,
ENO3, MRPS18A, MON2, EPHX1, THOC6, LRRC8E, MUC17, GRIP1, TAX1BP1, MRM3, ATG2A, RCBTB2, FOXD4L1, CCDC18, ANKRD11, NEU3, PWWP2B, CSTF2, WNT7A, FOXA2, DKK3, PPARGC1B, STARD13, SLC35D4, PCNT,
ARHGAP26, KLHL35, AURKB, AKAP8L, PTGER3, TRRAP, GZMH, PRPF40B, CDT1, PCBP4, ARHGAP27, CDK11B, PRPF19, PKHD1, HERC2, OR52L1, MED15

Gene set: KE-37
Human T cell leukemia cell line; established from a 27-year-old man with acute lymphoblastic leukemia (ALL) in 1979. (BRENDA Tissue and Enzyme Source Ontology, BTO_0002547)
